Set: 42-MG-BA
Species: Homo sapiens
Database: Harmonizome dataset COSMIC Cell Line Gene Mutation Profiles
Set type: cell line
Association: gene-cell line associations by mutation of gene in cell line
Measurement: gene mutation by data aggregation

Genes (289):
FNDC1, GALNT2, TXNDC12, DCST2, H3C2, HAUS6, CHD3, OTUD3, PHACTR4, SLC6A3, PCNT, ELAPOR2, CASP8AP2, IL22, ZRANB3, ATP13A1, PTEN, ZFX, BOD1L1, RBP3, HDAC6, SEPTIN4, NUDT18, DPF3, ACTN4,
RB1CC1, UNC80, MTX3, CLCF1, COL6A6, AEBP1, CLCA2, ARID2, ZNF84, SEMA3G, CFAP52, PINK1, DOCK8, KIF17, ABCA7, ADCK5, OSBPL8, SDK2, ARSB, TSFM, SMOX, BTBD8, DAGLA, GPATCH11, WRNIP1,
OR2A7, PCDHB18P, ASB15, CASS4, RB1, STAG2, ADAM20, NECTIN3, NXPE4, RASSF1, YWHAQ, PACSIN2, HDAC9, RPSA, SACS, CAPS, MR1, ZNF732, DYM, SMG6, OR8B2, ZNF880, PEMT, HMCN1, TG,
NOX4, TP53, CANX, MS4A15, RIN2, IGDCC4, AASDH, SPEF2, LIFR, MYBBP1A, TIGIT, SGO2, OLFM4, STXBP5, TEKT5, TAOK1, RBM23, PCDHA6, NRAS, PBRM1, CR1, TAF1, ADAMTSL2, CAPN10, BTN2A1,
CBLB, CDCP2, MIIP, LRP1B, MYO3B, ARHGEF17, USH2A, NOL3, SDCCAG8, PRDM6, DLC1, N4BP2L2, TRPM3, ZNF781, SLC12A2, SRGAP2, UBN2, PIK3R4, IFT88, BRDT, DACH2, MUC4, KIAA0753, PRSS58, OPCML,
ZNF577, IARS2, H2AC11, CEP120, LRP10, CINP, TPP1, OPA1, ALG12, ZNF449, ZMYND8, TBC1D9B, ZFYVE19, P4HA1, XPR1, CCDC74B, ZRANB2, PCK1, CNTN2, SLC8A1, TLN2, ARID1B, ARCN1, GCM2, AMOTL1,
SCRN3, PLEKHH1, CDC42BPB, TNC, CES1, SERPIND1, KIAA1671, IGF2R, RAVER2, TMEM94, EXOC8, ADGRB2, PCDHB6, AP1G2, PRKD2, HSPG2, FAM234B, PTCHD3, GRWD1, FXYD1, TIGD7, CHSY3, CIT, UBL7, TTC6,
KHNYN, GLP2R, GP1BA, DMD, TRIM6, SLC5A4, TIE1, BRIP1, MYH1, CRNN, COL11A2, USP19, NXPH3, ATG16L1, PCDHB13, CASZ1, FBP2, PTPRK, PTPRN2, PSMD1, RHPN2, PRPF19, KCNJ3, FLT3LG, FCGR2B,
SLC30A8, FLG, SPATC1, SPATA3, PMS1, DNM2, RHBG, KLHL8, SCN2A, TMSB4XP8, TRAPPC9, PER2, MAP3K2, IL13RA2, IL23R, RANBP2, RBM20, TTC28, NFASC, ABCC10, LIN28A, JARID2, IL5RA, ZNF385B, ZNF729,
ZHX3, ZNF425, H4C3, DGAT2L6, LENG1, TENM4, PIGT, LARS1, ZHX2, CHRNA7, LEPR, SCN3A, PTCH2, UVSSA, RNF213, PRAMEF2, GMPPB, TMEM131L, DDX56, IL17RA, SH2D2A, KIF18A, EPHX1, NIPBL, ITPKA,
SCGB3A2, ISOC1, SIPA1L3, BCR, PSMD6, STAT5A, SACM1L, OLFML2B, DSG3, ZNF552, LINGO1, SPATA18, MAPK6, NCOA6, DDHD2, MUC16, WDR90, DUSP4, PTPN23, UBR1, FAT3, TTN, ASXL3, PTPDC1, TM2D1,
SLC3A1, PCDHB7, SLC13A5, RALGAPA2, AKAP13, SSTR2, THBS4, HNRNPL, NXPE2, PCDHGA3, TRIM9, IGFL2, AHNAK2, SYT16
